Gene set: TG(20:1(11Z)/24:1(15Z)/18:4(6Z,9Z,12Z,15Z))
Species: Homo sapiens
Database: Harmonizome dataset HMDB Metabolites of Enzymes
Link: http://www.hmdb.ca/metabolites/HMDB50579
Set type: metabolite
Association: protein-metabolite associations by manual literature curation
Measurement: association by literature curation

Genes (34):
MOGAT3 CPT1A CETP LPL APOC3 MOGAT1 MGLL PLB1 LIPE LIPA PNLIPRP1 CPT1B DGAT2 LIPC SLC27A1 LIPG MOGAT2 CD36 PNPLA4 APOA4 CES1 CEL APOE APOA1 PNLIP
LIPF MTTP APOB PNLIPRP2 PNPLA3 DGAT1 P4HB APOA5 CPT2
